dUTP diphosphatase activity
Dictyostelium discoideum, Gene Ontology annotations

Catalysis of the reaction: dUTP + H2O = dUMP + H+ + diphosphate.

Identifier: GO:0004170
Synonyms: dUTP pyrophosphatase activity
Parent terms: is a nucleoside triphosphate diphosphatase activity
Aspect: molecular function
Evidence codes: IBA biological aspect of ancestor; IDA direct assay; IEA electronic annotation; ISS sequence or structural similarity

Genes annotated directly (1):
- dut (dUTP diphosphatase): enables, IDA PMID:31910901; IEA; ISS; IBA
